# GO0032266 phosphatidylinositol 3 phosphate binding

Organism: Homo sapiens
Source: miEAA, miRWalk GO mature

microRNAs (27):
hsa-miR-130b-3p hsa-miR-505-5p hsa-miR-221-3p hsa-miR-7-5p hsa-miR-21-5p hsa-miR-766-3p hsa-miR-124-3p hsa-let-7a-5p hsa-miR-769-3p hsa-miR-483-3p hsa-miR-192-5p hsa-miR-93-3p hsa-miR-17-5p hsa-miR-18b-5p hsa-miR-155-5p hsa-miR-148a-3p hsa-miR-340-5p hsa-miR-331-3p hsa-miR-34a-5p hsa-miR-335-5p hsa-miR-19b-3p hsa-miR-30a-5p hsa-miR-744-5p hsa-miR-92a-3p hsa-miR-148b-3p
hsa-miR-615-3p hsa-miR-1-3p
